microRNA set: canonical Wnt signaling pathway involved in metanephric kidney development (GO:0061290)
Species: Mus musculus
Database: miEAA, GO Annotations indirect mature

microRNAs (4):
- mmu-miR-34b-5p
- mmu-miR-297a-5p
- mmu-miR-1894-5p
- mmu-miR-340-5p
